# monoatomic cation transport

Organism: Candida parapsilosis CDC317
Source: Gene Ontology annotations
Aspect: biological process
Evidence codes: IEA electronic annotation

The directed movement of a monoatomic cation, into, out of or within a cell, or between cells, by means of some agent such as a transporter or pore. Monatomic cations (also called simple cations) are positively charged ions consisting of exactly one atom.

Genes annotated directly: acts upstream of or within, IEA (11):
- CPAR2_200240 (uncharacterized protein)
- CCC2 (Cu(2+)-transporting P-type ATPase)
- CRP1 (Crp1p)
- ENA2 (Na(+)-exporting P-type ATPase)
- CPAR2_108090 (uncharacterized protein)
- TRK1 (Trk1p)
- CPAR2_501340 (metal cation transporter)
- CPAR2_600020 (uncharacterized protein)
- CPAR2_204940 (uncharacterized protein)
- VCX1 (Vcx1p)
- CPAR2_212100 (Zn(2+) transporter)

Further genes annotated to more specific terms (52):
- CPAR2_503090 (Mn(2+) transporter)
- CUP5 (H(+)-transporting V0 sector ATPase subunit c)
- CPAR2_806720 (uncharacterized protein)
- PMC1 (calcium-transporting ATPase)
- CCH1 (Cch1p)
- VMA5 (H(+)-transporting V1 sector ATPase subunit C)
- CPAR2_203490 (divalent metal ion transporter)
- PMR1 (Ca(2+)/Mn(2+)-transporting P-type ATPase)
- FLC2 (flavin adenine dinucleotide transporter)
- FRP1 (Frp1p)
- VMA2 (H(+)-transporting V1 sector ATPase subunit B)
- CNH1 (Cnh1p)
- FET3
- CPAR2_212080 (Zn(2+) transporter)
- VMA7 (H(+)-transporting V1 sector ATPase subunit F)
- CPAR2_407780 (uncharacterized protein)
- ZRT1 (Zrt1p)
- FTR1
- CPAR2_403020 (Zn(2+) transporter)
- atp9 (ATP synthase subunit 9)
- CPAR2_407570 (uncharacterized protein)
- ATP1 (F1F0 ATP synthase subunit alpha)
- SMF12 (divalent metal ion transporter)
- CPAR2_805630 (FTR1 family protein)
- CPAR2_402330 (H(+)-transporting V0 sector ATPase subunit d)
- NHX1 (bifunctional K:H/Na:H antiporter)
- CTR1 (high-affinity Cu transporter)
- CTR2 (low-affinity Cu transporter)
- TOK1 (Tok1p)
- STV1 (Stv1p)
- MRS2 (Mrs2p)
- CPAR2_101870 (magnesium transporter CorA family protein)
- SMF3 (putative divalent metal ion transporter)
- PMA1 (H(+)-exporting P2-type ATPase)
- CPAR2_806710 (uncharacterized protein)
- VPH1 (H(+)-transporting V0 sector ATPase subunit a)
- MID1 (Mid1p)
- MNR2 (putative Mg(2+) transporter)
- ALR1 (Mg(2+) transporter)
- CPAR2_209670 (uncharacterized protein)
- ZRT2 (low-affinity Zn(2+) transporter)
- HAK1 (Hak1p)
- FTH2 (Fth2p)
- VMA13 (H(+)-transporting V1 sector ATPase subunit H)
- VMA11 (H(+)-transporting V0 sector ATPase subunit c')
- ATP2 (F1F0 ATP synthase subunit beta)
- VMA4 (H(+)-transporting V1 sector ATPase subunit E)
- VMA10 (H(+)-transporting V1 sector ATPase subunit G)
- CPAR2_212610 (H(+)-transporting V0 sector ATPase subunit e)
- TFP1 (H(+)-transporting V1 sector ATPase subunit A)
- CPAR2_202660 (H(+)-transporting V0 sector ATPase subunit c'')
- FRP2 (Frp2p)

Identifier: GO:0006812
Parent terms: is a monoatomic ion transport
Child terms with annotated genes: metal ion transport (37); monoatomic cation transmembrane transport (46)
